Carboxypeptidase-like, regulatory domain
Homo sapiens, Harmonizome dataset InterPro Predicted Protein Domain Annotations

Link: https://www.ebi.ac.uk/interpro/entry/IPR008969
Set type: protein domain
Association: protein-protein domain associations by sequence similarity to domain signatures
Measurement: association by computational motif search

Genes (15):
AEBP1, CILP, CILP2, CPD, CPE, CPM, CPN1, CPXM1, CPXM2, CPZ, NOMO1, NOMO2, NOMO3, TENM3, TENM4
